Trypanosoma cruzi strain CL Brener: curated Gene Ontology annotations
Source: UniProt-GOA
Evidence codes: EXP inferred from experiment; IDA direct assay; IMP mutant phenotype; IPI physical interaction; ISS sequence or structural similarity

acidocalcisome membrane (cellular component, GO:0033102)
- Tc00.1047053511127.100 (Vacuolar transporter chaperone complex subunit 4): located in, EXP PMID:24386955

ciliary pocket (cellular component, GO:0020016)
- PLR-1 (Protein tyrosine phosphatase PRL-1): located in, IDA PMID:16151248

cytoplasm (cellular component, GO:0005737)
- Tc00.1047053511393.79 (Anamorsin homolog 1): located in, ISS
- Tc00.1047053505071.119 (Anamorsin homolog 2): located in, ISS
- PA45-A (Proline racemase A): located in, EXP PMID:10932226; located in, EXP PMID:16164548
- Tc00.1047053510353.10 (Major vault protein): located in, ISS
- MCA3 (Metacaspase-3): located in, IDA PMID:16213036; located in, IDA PMID:22402587

cytostome (cellular component, GO:0031910)
- PLR-1: located in, IDA PMID:16151248

extracellular region (cellular component, GO:0005576)
- PA45-A: located in, EXP PMID:16164548

lytic vacuole (cellular component, GO:0000323)
- PLR-1: located in, IDA PMID:16151248

membrane (cellular component, GO:0016020)
- PA45-A: located in, EXP PMID:16164548

mitochondrial intermembrane space (cellular component, GO:0005758)
- Tc00.1047053511393.79: located in, ISS
- Tc00.1047053505071.119: located in, ISS

nucleus (cellular component, GO:0005634)
- Tc00.1047053506247.320 (Cap-specific mRNA (nucleoside-2'-O-)-methyltransferase 1): located in, ISS
- JBP2 (Thymine dioxygenase JBP2): located in, ISS
- JBP1A (Thymine dioxygenase JBP1-A): located in, ISS
- Tc00.1047053510353.10: located in, ISS
- JBP1B (Thymine dioxygenase JBP1-B): located in, ISS
- MCA3: located in, IDA PMID:16213036

recycling endosome (cellular component, GO:0055037)
- MCA5 (Metacaspase-5): located in, ISS

cysteine-type endopeptidase activity (molecular function, GO:0004197)
- MCA5: enables, IDA PMID:22402587
- MCA3: enables, IDA PMID:22402587

formimidoylglutamase activity (molecular function, GO:0050415)
- Tc00.1047053507031.90 (Arginase, putative): enables, IDA PMID:24261485

glutathionylspermidine synthase activity (molecular function, GO:0008885)
- TRS (Trypanothione synthetase): enables, IDA PMID:12121990

identical protein binding (molecular function, GO:0042802)
- Tc00.1047053509199.24 (Ribose 5-phosphate isomerase, putative): enables, IPI with UniProtKB:Q4CQE2 PMID:21205211

methyltransferase cap1 activity (molecular function, GO:0004483)
- Tc00.1047053506247.320: enables, ISS

peroxisome signal sequence receptor activity (molecular function, GO:0000268)
- PEX5 (Glycosomal targeting signal receptor): enables, IDA PMID:39304044

polyphosphate kinase activity (molecular function, GO:0008976)
- Tc00.1047053511127.100: enables, EXP PMID:24386955

proline racemase activity (molecular function, GO:0018112)
- PA45-A: enables, EXP PMID:10932226

protein tyrosine phosphatase activity (molecular function, GO:0004725)
- PLR-1: enables, IMP PMID:16151248

riboflavin transmembrane transporter activity (molecular function, GO:0032217)
- RibJ (Riboflavin transporter RibJ): enables, IDA PMID:28406895

sterol 14-demethylase activity (molecular function, GO:0008398)
- CYP51 (Sterol 14-alpha demethylase): enables, EXP PMID:16321980

thymine dioxygenase activity (molecular function, GO:0050341)
- JBP2: enables, ISS
- JBP1A: enables, ISS
- JBP1B: enables, ISS

trypanothione synthase activity (molecular function, GO:0047479)
- TRS: enables, IDA PMID:12121990

7-methylguanosine mRNA capping (biological process, GO:0006370)
- Tc00.1047053506247.320: involved in, ISS

L-histidine catabolic process (biological process, GO:0006548)
- Tc00.1047053507031.90: involved in, IDA PMID:24261485

mRNA modification (biological process, GO:0016556)
- Tc00.1047053506247.320: involved in, ISS

mRNA processing (biological process, GO:0006397)
- Tc00.1047053506247.320: involved in, ISS

peptidyl-tyrosine dephosphorylation (biological process, GO:0035335)
- PLR-1: involved in, IMP PMID:16151248

proteolysis (biological process, GO:0006508)
- MCA5: involved in, IDA PMID:22402587
- MCA3: involved in, IDA PMID:22402587

riboflavin transport (biological process, GO:0032218)
- RibJ: involved in, IDA PMID:28406895

trypanothione biosynthetic process (biological process, GO:0019342)
- TRS: involved in, IDA PMID:12121990
